AKR7A3 (Homo sapiens): relations recorded in curated interaction databases

AKR7A3 interacts with AKR7A2 (IntAct/BioGRID/HPRD) [PMID 16189514, 26186194, 28514442, 31515488, 32296183, 33961781]; AKR7L (IntAct/BioGRID) [PMID 26186194, 28514442, 33961781]; ASAH1 (BioGRID) [PMID 33961781]; BAG3 (BioGRID) [PMID 23824909]; CFTR (IntAct) [PMID 35156780]; COMMD9 (IntAct/BioGRID) [PMID 26186194, 28514442, 33961781]; DDRGK1 (IntAct/BioGRID) [PMID 26186194, 28514442, 33961781]; FNDC11 (IntAct/BioGRID) [PMID 28514442, 33961781]; GNB2 (IntAct/BioGRID) [PMID 26186194, 28514442]; HOGA1 (BioGRID) [PMID 33961781]; KRT31 (IntAct/BioGRID) [PMID 32296183]; KRTAP1-1 (IntAct/BioGRID) [PMID 32296183]; MYC (BIND) [PMID 12808131]; PRPS2 (BioGRID) [PMID 33961781]; TERF2IP (IntAct/BioGRID) [PMID 21044950]; TRABD (BioGRID) [PMID 33961781]; TRMT11 (BioGRID) [PMID 26186194, 33961781].